Organism: Pseudomonas aeruginosa PAO1
Source: Gene Ontology annotations
Aspect: cellular component
Evidence codes: IBA biological aspect of ancestor; ISA sequence alignment

Genes annotated directly (3):
- bamD: part of, IBA
- omlA (outer membrane lipoprotein OmlA): part of, IBA
- opr86 (outer membrane protein Opr86): part of, IBA; ISA PMID:12522254

GO term: Bam protein complex
Protein complex which is involved in assembly and insertion of beta-barrel proteins into the outer membrane. In E. coli it is composed of BamABCDE, of the outer membrane protein BamA, and four lipoproteins BamB, BamC, BamD and BamE. BamA interacts directly with BamB and the BamCDE subcomplex.
Identifier: GO:1990063
Synonyms: OMP complex
Parent terms: is a membrane protein complex; is a extracellular protein-containing complex; part of periplasmic side of cell outer membrane
